CHEMBL460515
Homo sapiens, DSigDB

Evidence: ChEMBL activity

Targets (7):
- BAZ2B (bromodomain adjacent to zinc finger domain 2B): Potency 50118.7 nM
- HPGD (15-hydroxyprostaglandin dehydrogenase): Potency 15848.9 nM
- MAPT (microtubule associated protein tau): Potency 15848.9 nM
- NFKB1 (nuclear factor kappa B subunit 1): EC50 1021.0 nM
- NFKB2 (nuclear factor kappa B subunit 2): EC50 1021.0 nM
- NPC1 (NPC intracellular cholesterol transporter 1): Potency 2238.7 nM
- RELA (RELA proto-oncogene, NF-kB subunit): EC50 1021.0 nM
